microRNA set: RBM43
Species: Homo sapiens
Database: miEAA, NPInter mature

microRNAs (8):
- hsa-miR-3190-5p
- hsa-miR-26a-1-3p
- hsa-miR-493-3p
- hsa-miR-936
- hsa-miR-1321
- hsa-miR-135a-3p
- hsa-miR-3162-5p
- hsa-miR-26a-2-3p
